Organism: Homo sapiens
Source: Harmonizome dataset GeneRIF Biological Term Annotations
Set type: biological term
Association: gene-biological term associations from literature-supported statements describing functions of genes
Measurement: association by literature curation

Genes (58):
ADA, ADIPOQ, ANGPT1, ANGPT2, ANXA5, CALCA, CD36, CD40LG, CR1, CRP, CXCL10, F2, FCGR2A, FOXP3, HBB, HGF, HLA-DQA1, HLA-DQB1, HSD11B2, ICAM1, IFNG, IL10, IL12A, IL18, IL2,
IL33, IL4, IL5, IL6, INHBA, ITGAV, ITGB3, KDR, KIF5A, LDHA, MMP2, MMP8, MMP9, NAMPT, NFKB1, NIPA1, NOS2, NPHS2, NPPB, NR3C1, PAPPA, PAPPA2, PHLDA2, S100A9, SAA1,
STAT6, TGFB1, TNF, TNFSF10, TNNI3, VCAM1, VWF, WT1

Set: uncomplicated
